MAGI3 (Homo sapiens): relations recorded in curated interaction databases

MAGI3 interacts with ADGRB1 (BIND/IntAct/BioGRID/HPRD) [PMID 10748157, 23782696]; ADRB1 (IntAct/HPRD) [PMID 16316992]; ADRB2 (IntAct) [PMID 20353789]; BICD2 (BioGRID) [PMID 28718761]; CAVIN1 (IntAct/BioGRID) [PMID 28514442, 33961781]; CDH1 (BioGRID) [PMID 25468996]; CIT (BioGRID) [PMID 33961781]; CRHR1 (BioGRID) [PMID 23576434]; CTNNB1 (BioGRID) [PMID 26452219]; CUL1 (BioGRID) [PMID 35864508]; DLGAP4 (BioGRID) [PMID 33961781]; DSCAM (IntAct) [PMID 35914814]; DSCAML1 (IntAct/BioGRID) [PMID 12421765]; FERMT1 (IntAct/BioGRID) [PMID 28514442, 33961781]; FMR1 (IntAct/BioGRID) [PMID 21653829]; FZD4 (HPRD) [PMID 15195140]; FZD7 (HPRD) [PMID 15195140]; GRIN2B (BIND/IntAct/HPRD) [PMID 10748157]; HNRNPL (BioGRID) [PMID 28611215]; LATS1 (BioGRID) [PMID 24107629]; LDLRAD4 (IntAct/BioGRID) [PMID 26186194, 28514442, 33961781]; MECOM (BioGRID) [PMID 23858473]; MED28 (IntAct/BioGRID) [PMID 16964398]; MYC (BioGRID) [PMID 35864508]; NET1 (IntAct/BioGRID) [PMID 32203420].
MAGI3 interacts with NRCAM (IntAct/BioGRID/HPRD) [PMID 12421765]; PARD3 (BioGRID) [PMID 34079125]; PCBP2 (BioGRID) [PMID 26344197]; PKHD1 (BioGRID) [PMID 34079125]; PLXNB3 (IntAct/BioGRID/HPRD) [PMID 12421765]; PRRG4 (IntAct/BioGRID) [PMID 23873930]; PTEN (BIND/IntAct/BioGRID/HPRD) [PMID 10748157]; PTPN14 (IntAct/BioGRID) [PMID 28514442, 33961781]; PTPRB (BioGRID/HPRD) [PMID 12615970]; RAPGEF2 (BioGRID) [PMID 25332235]; RHBDL1 (IntAct/BioGRID) [PMID 26186194, 28514442, 33961781]; RNF123 (BioGRID) [PMID 29676528]; RNF146 (IntAct) [PMID 21799911]; RNPS1 (HPRD) [PMID 12421765]; RPE (BioGRID) [PMID 26344197]; RPS6KA1 (BioGRID) [PMID 30726710]; RUNX1 (IntAct) [PMID 35914814]; RYBP (IntAct) [PMID 34316702]; SKP1 (BioGRID) [PMID 35864508]; SSTR3 (IntAct/BioGRID) [PMID 19071123]; TCL1B (IntAct/BioGRID) [PMID 26186194, 28514442, 33961781]; TGFA (IntAct/HPRD) [PMID 15652357]; TJP1 (IntAct) [PMID 10748157]; TNK2 (BioGRID) [PMID 19144635]; USP43 (IntAct/BioGRID) [PMID 19615732].
MAGI3 interacts with VANGL2 (HPRD) [PMID 15195140]; VIRMA (BioGRID) [PMID 29507755]; YWHAG (IntAct/BioGRID) [PMID 36931259]; YWHAH (IntAct/BioGRID) [PMID 36931259].